microRNA set: positive regulation of protein serine/threonine kinase activity (GO:0071902)
Species: Mus musculus
Database: miEAA, GO Annotations indirect mature

microRNAs (85):
mmu-miR-804, mmu-miR-3473d, mmu-miR-876-5p, mmu-miR-451a, mmu-miR-185-5p, mmu-miR-181b-5p, mmu-miR-139-5p, mmu-miR-18a-5p, mmu-miR-3090-5p, mmu-miR-146a-5p, mmu-miR-466i-3p, mmu-miR-137-3p, mmu-miR-125a-5p, mmu-miR-21a-5p, mmu-miR-206-3p, mmu-miR-363-5p, mmu-miR-362-5p, mmu-miR-29b-3p, mmu-miR-467f, mmu-miR-3473c, mmu-miR-7a-1-3p, mmu-miR-214-3p, mmu-miR-7b-5p, mmu-miR-466q, mmu-miR-466f,
mmu-miR-5135, mmu-miR-374b-5p, mmu-let-7a-5p, mmu-miR-362-3p, mmu-miR-3065-5p, mmu-miR-1a-3p, mmu-miR-329-3p, mmu-miR-466h-5p, mmu-miR-466j, mmu-miR-1199-5p, mmu-miR-29a-3p, mmu-miR-758-3p, mmu-miR-216b-5p, mmu-miR-297a-5p, mmu-miR-196a-5p, mmu-miR-155-5p, mmu-miR-124-3p, mmu-miR-92a-3p, mmu-miR-466i-5p, mmu-miR-883b-3p, mmu-miR-466f-3p, mmu-miR-1195, mmu-miR-340-5p, mmu-miR-149-5p, mmu-miR-3089-5p,
mmu-miR-1306-5p, mmu-miR-669c-3p, mmu-miR-125b-2-3p, mmu-miR-3082-5p, mmu-miR-466f-5p, mmu-miR-346-3p, mmu-miR-466k, mmu-miR-7a-2-3p, mmu-miR-883a-3p, mmu-miR-8103, mmu-miR-466d-5p, mmu-miR-692, mmu-miR-15a-5p, mmu-miR-133a-3p, mmu-miR-26a-5p, mmu-miR-669m-5p, mmu-miR-466m-5p, mmu-miR-882, mmu-miR-181a-5p, mmu-miR-665-3p, mmu-miR-494-3p, mmu-miR-21a-3p, mmu-let-7b-5p, mmu-miR-759, mmu-miR-301b-3p,
mmu-miR-706, mmu-miR-466n-5p, mmu-miR-9-5p, mmu-miR-224-5p, mmu-miR-31-5p, mmu-miR-144-3p, mmu-miR-33-5p, mmu-miR-674-5p, mmu-miR-324-3p, mmu-miR-3473a
